Transcription factor: ZNF69 (zinc finger protein 69)
Species: Homo sapiens
Database: ChEA3 tissue library, innate immunity
Content: genes co-expressed with the factor in samples of this tissue

Co-expressed genes (300):
RP11-16L9.1, ST13P2, RP11-708L7.7, RP4-566D2.1, RP11-304C12.4, CCDC197, NF1P6, C1orf146, KRTDAP, RP11-801G16.2, MTND4P9, SLC6A19, MTND5P26, CYP4Z2P, MSX2P1, OR1J1, PHACTR2P1, COX6CP14, RPS4XP10, RP11-81H14.4, TVP23BP1, AMELX, IGHV3-57, MARK2P9, ZNF534,
AF186192.5, RPL23AP92, MTND4LP22, MTND1P32, RP1-197J16.1, OR2H4P, ACTRT1, RP11-111F5.6, RP11-428G5.4, RP11-511B7.1, ATP6V0E1P3, TRAJ3, RP11-73E17.3, TRAJ4, SPDYE14, ZNF730, NF1P11, MTND2P2, RP11-90O23.1, RP11-812E19.9, RP5-967N21.7, OMP, MTND2P32, SFRP5, SNRPEP5,
RP11-480G7.2, MTND3P10, AK3P3, RP11-815I9.5, RP11-874G11.1, SERPINA5, AC073410.1, CTD-2323K18.2, IGHV3OR16-8, RPL7P61, MTND4LP14, RPL9P2, ERVFRD-3, HMGN1P36, MTCO3P43, OR2AG2, RPS20P4, GZMH, AC098614.1, MTND4P26, AC008850.3, AC064850.4, RP11-20L24.1, OR1R1, MROH5,
RP11-123C21.1, IGFL3, KRT18P63, IGHV3-71, RP11-101E5.7, BTBD6P1, IGBP1P4, BMS1P21, TRAJ33, PSMC1P9, SLC5A8, ECEL1P2, RPL17P26, RPS7P4, LGALS14, AC010677.5, TRAJ42, RP11-681N23.1, IL12RB2, RPS13P2, GUSBP5, CXADRP3, TRAJ32, TRGV1, TRAJ22,
ZFP2, HCG4, OLIG3, TRAV5, MTCO2P2, BUB1B-PAK6, CTD-2651B20.4, DHX35, ZNF257, STXBP4, NPM1P21, TAFA1, CH17-212P11.4, RAB41, CD8B, EOMES, RP11-744K17.8, RPS14P4, RFTN1P1, ACTG1P17, SPDYE8, Z98941.1, NPM1P30, MYH8, AC213203.1,
ZNF16, ANTXRLP1, ANTXRL, GOLGA8IP, CYCSP52, ZP2, PRF1, RP11-400K9.1, HNRNPA1P55, HMGB1P31, KLRA1P, RBFA, FTH1P22, PAIP1P1, IGHV3-7, RP11-615J4.4, RP1-190J20.2, KLRG1, CD3D, CTC-457E21.5, AL355480.3, RP11-327P2.7, EMID1, NACA2, RP11-20I23.1,
PSTK, DRD2, RRH, EXOG, EIF4BP3, IGKV2-24, CATSPER3, LAX1, PNPLA5, HNRNPA1P42, TMEM233, RP11-432B6.3, BTBD18, ZNF174, IGHV3-64, RP11-124L9.1, LCN15, RPL21P28, SERPINB5, ZFAND4, RP11-630I5.1, CD3G, CTA-276O3.4, NF2, MAK,
SPACA3, HMGN2P17, MUC17, MECR, RPL5P4, DTD2, ABHD18, ANKRD18EP, CYP21A1P, STKLD1, RP11-169L17.3, ASB11, C2orf81, FGFBP2, ZNF565, ZNF682, CTC-232H10.1, TBC1D19, CTD-2062A1.2, ACAD10, CD96, DCAF4L1, FGD5P1, OR7E126P, HYAL4,
PSPC1P1, PORCN, ATP5F1AP7, TAT, ATP5MC2P3, MYO15A, DNAJC28, ZNF812P, SCN7A, THEMIS, SPATA1, RP5-1198O20.5, MISP, CTA-313A17.3, HOXA6, ZNF441, RP11-505K9.4, CDHR4, ZNF184, PRSS40A, SNX5P1, RP11-104G3.7, RP11-310N16.1, AL022397.1, IQUB,
ZNF681, RP11-366M4.15, ZNF34, CNKSR1, KRTAP9-6, LCK, ZNF781, EXOSC3P1, ERVFRD-1, TPM3P6, GUSBP2, CTD-2583A14.10, VPREB1, HASPIN, ZNF815P, FTOP1, NPM1P18, PCDHGA8, COX6B2, GLYAT, AC005176.2, CFAP107, ASZ1, RP11-810O3.2, ZNF791,
BTNL9, CEACAM22P, POLDIP3, JAKMIP1, FAM133DP, HTR3B, RP11-531F16.3, CTC-281F24.3, YWHABP2, DLK2, SLC36A2, ITK, AF111168.1, AP1M1, POM121L7P, ZKSCAN4, HNRNPA1P50, MSH3, GUSBP1, RP11-213G2.5, RP11-809N8.5, ACER1, ZIM3, ADARB2, FCRL5,
RPS3AP33, CASP14, KLKP1, AP5S1, DIS3L2, ARHGEF19, TBCK, CNGB1, ZNF573, IL2RB, CTC-543D15.1, ATP5F1A, SLC39A5, PRR4, ZNF7, OFCC1, ZNF689, TMEM213, TOMM20P2, RPS4XP11, ZNF736, MLANA, ACP1, INCA1, ZNF726
